Organism: Homo sapiens
Source: Rat Genome Database disease ontology annotations
Evidence codes: EXP inferred from experiment; IAGP association of genotype and phenotype; ISS sequence or structural similarity

Genes annotated directly (3):
- DRP2 (dystrophin related protein 2): IAGP from ClinVar PMID:25741868
- SBF1 (SET binding factor 1): IAGP from ClinVar PMID:25741868
- GJB1 (gap junction protein beta 1): EXP from CTD; IAGP from ClinVar; IAGP from OMIM; 44 more

Disease: Charcot-Marie-Tooth disease X-linked dominant 1
A Charcot-Marie-Tooth disease X-linked that has material basis in hemizygous or heterozygous mutation in the GJB1 gene on chromosome Xq13.
Identifier: DOID:0110209
Synonyms: Charcot-Marie-Tooth Disease, X-Linked, 1; CHARCOT-MARIE-TOOTH-LIKE DISEASE; Charcot-Marie-Tooth Neuropathy, X-Linked, 1; Charcot-Marie-Tooth neuropathy X-linked dominant 1; Charcot-Marie-Tooth peroneal muscular atrophy, X-linked; CMT1X
Parent terms: is a Charcot-Marie-Tooth disease type X; is a X-linked dominant disease
